GO term: doxorubicin transport
Species: Rattus norvegicus
Database: Gene Ontology annotations
Description: The directed movement of a doxorubicin into, out of or within a cell, or between cells, by means of some agent such as a transporter or pore.
Identifier: GO:1900753
Synonyms: (1S,3S)-3,5,12-trihydroxy-3-(hydroxyacetyl)-10-methoxy-6,11-dioxo-1,2,3,4,6,11-hexahydrotetracen-1-yl 3-amino-2,3,6-trideoxy-alpha-L-lyxo-hexopyranoside transport
Parent terms: is a organic hydroxy compound transport; is a nitrogen compound transport; is a glycoside transport
Aspect: biological process
Evidence codes: ISO sequence orthology

Genes annotated directly (1):
- Ralbp1 (ralA binding protein 1): involved in, ISO
